Swi5-Sfr1 complex
Xenopus laevis, Gene Ontology annotations

A conserved DNA recombinase mediator complex that contains two Swi5 monomers and one Sfr1 monomer in Schizosaccharomyces, or orthologs thereof (e.g. Sae3p and Mei5p in Saccharomyces).

Identifier: GO:0032798
Synonyms: Sae3-Mei5 complex
Parent terms: is a DNA recombinase mediator complex; is a nuclear protein-containing complex; part of nuclear chromosome; part of chromatin
Aspect: cellular component
Evidence codes: IEA electronic annotation; ISS sequence or structural similarity

Genes annotated directly (1):
- sfr1.L (SWI5-dependent homologous recombination repair protein 1 L homeolog): part of, IEA; ISS
